keratoconus
Caenorhabditis elegans, Alliance of Genome Resources disease annotations

A corneal disease characterized by structural changes within the cornea causing it to thin and change, leading to a protruding conical shape.

Identifier: DOID:10126
Synonyms: conical cornea
Parent terms: is a corneal disease
Evidence codes: IEA electronic annotation

Associated genes (9):
- ceh-10 (Homeobox protein ceh-10): implicated via orthology, IEA based on VSX1 (Hsa), Vsx1 (Mmu)
- dbl-1 (Protein dbl-1): marker via orthology, IEA based on BMP4 (Hsa)
- F46F11.1 (Inositol hexakisphosphate and diphosphoinositol-pentakisphosphate kinase): implicated via orthology, IEA based on Ppip5k2 (Mmu)
- mec-12 (Detyrosinated tubulin alpha-3 chain): implicated via orthology, IEA based on TUBA3D (Hsa)
- mec-6 (Mechanosensory abnormality protein 6): marker via orthology, IEA based on PON1 (Hsa)
- poml-2 (Arylesterase): marker via orthology, IEA based on PON1 (Hsa)
- poml-3 (SMP-30/Gluconolactonase/LRE-like region domain-containing protein): marker via orthology, IEA based on PON1 (Hsa)
- poml-4 (Arylesterase): marker via orthology, IEA based on PON1 (Hsa)
- zmp-5 (Peptidase metallopeptidase domain-containing protein): marker via orthology, IEA based on MMP2 (Hsa)
